# ACVRL1 (activin A receptor like type 1)

Organism: Homo sapiens
Source: KEA3, mentha library
Content: binding partners from mentha

Interacting proteins (21):
- PEG10 (paternally expressed 10)
- BAMBI (BMP and activin membrane bound inhibitor)
- SNX6 (sorting nexin 6)
- IGSF1 (immunoglobulin superfamily member 1)
- NR1H2 (nuclear receptor subfamily 1 group H member 2)
- TGFB3 (transforming growth factor beta 3)
- GDF2 (growth differentiation factor 2)
- HSP90AA1 (heat shock protein 90 alpha family class A member 1)
- ENG (endoglin)
- ITGA5 (integrin subunit alpha 5)
- CSNK2B (casein kinase 2 beta)
- TGFB1 (transforming growth factor beta 1)
- ACVR1 (activin A receptor type 1)
- TGFBR1 (transforming growth factor beta receptor 1)
- SMAD1 (SMAD family member 1)
- INHBA (inhibin subunit beta A)
- ACVR2A (activin A receptor type 2A)
- TSC22D1 (TSC22 domain family member 1)
- SLC25A24 (solute carrier family 25 member 24)
- TGFBR2 (transforming growth factor beta receptor 2)
- FKBP1A (FKBP prolyl isomerase 1A)
